# PMC7202522 F5

Organism: Homo sapiens
Source: Enrichr library PFOCR Pathways 2023
Set type: genes read from a pathway figure of a published paper
Resource: https://pfocr.wikipathways.org/

Genes (31):
SCARB2 CDC6 UBE2J2 MED1 CDC25C FBXO2 UBE2J1 CCNB2 CLTA AP4M1 CDH1 SORT1 UBA2 SOCS1 UBE2C UBE2L6 CDK2 CREM USP22 AP1S1 CDC25A UBE2A APC UBC CDC25B
RNASEL CDK1 CHEK2 MYC CDC20 UBE2W

Study: PMC7202522
